Organism: Arabidopsis thaliana
Source: Gene Ontology annotations
Aspect: biological process
Evidence codes: IBA biological aspect of ancestor; IEA electronic annotation; IMP mutant phenotype

Genes annotated directly (1):
- ASE2 (GLN phosphoribosyl pyrophosphate amidotransferase 2): acts upstream of or within, IMP PMID:14977588 | involved in, IBA

Genes annotated directly: involved in, IBA (9):
AT2G42910 AT2G35390 PRS2 ASE3 PRS3 ASE1 PUR5 AT2G44530 PUR4

Genes annotated directly: involved in, IEA (7):
- ADSS (adenylosuccinate synthase)
- AT1G16350 (Aldolase-type TIM barrel family protein)
- AT1G63660 (GMP synthase (glutamine-hydrolyzing), putative / glutamine amidotransferase)
- AT1G79470 (Aldolase-type TIM barrel family protein)
- AT2G35040 (AICARFT/IMPCHase bienzyme family protein)
- PUR7 (purin 7)
- THFS (10-formyltetrahydrofolate synthetase)

Further genes annotated to more specific terms (78):
APT1, ATPD, AT4G18440, APT3, AT4G17360, QPT, atp1, AT1G47370, AT4G29480, NOGC1, AtMg00040, AO, atpF, AT2G19680, ADK1, VMA10, AT4G23895, AT2G07698, GK-1, atp9, AT3G06200, AT2G37690, NDPK1, VHA-A2, APT5,
NDPK2, NADK1, AT4G00895, PUR2, AT4G26210, AT1G70570, AGK2, AT1G04280, NADK2, ATP6-1, FAC1, atpI, ADK2, ATPC1, HGPT, AT5G08690, AT5G08670, AT5G08680, atp6-2, atpA, atpE, PSKR1, NDPK3, AT5G47435, RSH3,
ATP5, NAPRT1, AT5G47030, WAKL10, APT4, PEPR1, QS, AT1G55090, ATPQ, AT1G51650, AT1G36280, GC1, PDE334, NAPRT2, AT4G23900, NMNAT, AT1G31220, AT2G07741, VHA-A3, atpH, APT2, ATPC2, ATP4, NADK3, ATP3,
AT2G05140, AT1G17410, atpB

GO term: purine nucleotide biosynthetic process
The chemical reactions and pathways resulting in the formation of a purine nucleotide, a compound consisting of nucleoside (a purine base linked to a deoxyribose or ribose sugar) esterified with a phosphate group at either the 3' or 5'-hydroxyl group of the sugar.
Identifier: GO:0006164
Synonyms: purine nucleotide anabolism; purine nucleotide biosynthesis; purine nucleotide formation; purine nucleotide synthesis
Parent terms: is a purine nucleotide metabolic process; is a nucleotide biosynthetic process; is a purine-containing compound biosynthetic process
Child terms with annotated genes: NADP+ biosynthetic process (4); purine ribonucleotide biosynthetic process (77); NAD+ biosynthetic process (7); purine nucleotide salvage (12)
